microRNA set: GTF2H2
Species: Homo sapiens
Database: miEAA, NPInter mature

microRNAs (1):
- hsa-miR-324-3p
